# GOBP_PROTEIN_LOCALIZATION_TO_SITE_OF_DOUBLE_STRAND_BREAK

Organism: Mus musculus
Source: MSigDB 2026.2.Mm, GO biological process

protein localization to site of double-strand break

Members (26):
- Atm (ataxia telangiectasia mutated)
- Atr (ataxia telangiectasia and Rad3 related)
- Brme1 (break repair meiotic recombinase recruitment factor 1)
- Cdk1 (cyclin dependent kinase 1)
- Cyren (cell cycle regulator of NHEJ)
- H2ax (H2A.X variant histone)
- Htatsf1 (HIV TAT specific factor 1)
- Iffo1 (intermediate filament family orphan 1)
- Kat5 (K(lysine) acetyltransferase 5)
- Mapk8 (mitogen-activated protein kinase 8)
- Mdc1 (mediator of DNA damage checkpoint 1)
- Nbn (nibrin)
- Parp1 (poly (ADP-ribose) polymerase family, member 1)
- Parp3 (poly (ADP-ribose) polymerase family, member 3)
- Plk1 (polo like kinase 1)
- Rad17 (RAD17 checkpoint clamp loader component)
- Rhno1 (RAD9-HUS1-RAD1 interacting nuclear orphan 1)
- Rnf8 (ring finger protein 8)
- Rpa1 (replication protein A1)
- Sirt6 (sirtuin 6)
- Skp2 (S-phase kinase-associated protein 2)
- Slf1 (SMC5-SMC6 complex localization factor 1)
- Slf2 (SMC5-SMC6 complex localization factor 2)
- Topbp1 (topoisomerase (DNA) II binding protein 1)
- Trp53bp1 (transformation related protein 53 binding protein 1)
- Xrcc4 (X-ray repair complementing 4)

Exact source: GO:1990166
